Fos (Fos proto-oncogene, AP-1 transcription factor subunit) (part 2 of 4)
Mus musculus, TFLink, small- and large-scale evidence

Targets, continued:
Oas1g, Sar1b, Tnfsfm13, Klf2, Pla2g2e, Marchf5, Sstr2, Nccrp1, Speg, Sec11a, Zfp457, Efemp1, Pfn3, Uhrf1, Synj2bp, Slc25a15, Fli1, Asgr2, Zfp27, Mycbpap, Ppil2, Spty2d1, Dtwd1, Ccdc196, Gk,
Trim27, Arl6ip4, Serpinb8, Vps52, Cbl, Nbr1, Crtc2, Rbsn, Rigi, Rangrf, Ttc8, Nmral1, Wbp2, 9130008F23Rik, Zfp944, Pole3, Zfp784, Mtnd6, Icam1, Afmid, Gins2, Myh7b, Trim12a, Armcx6, Mga,
Dbn1, Cdc50a, Zmym3, Abtb3, Sass6, Npepl1, Rasa3, H2ac22, Snap47, Cramp1, Lynx1, Tmem70, Rundc3a, Nab2, Sfxn5, Atp7b, Cfap36, Aplp2, Snx8, Cdk14, Eml5, Cep170, Fam89b, Slc16a14, Spryd3,
P2ry12, Pcx, Tfr2, Fmo5, Inhca, Dgcr8, Mdfi, Iars2, Gng12, Acaa1a, 1110004F10Rik, Zbp1, Rab27a, Ear14, Ahcy, Adamts19, Prss36, Kif5c, Maip1, Jph2, Tac1, Pcdhgc3, Rbfa, Arhgap26, Pdlim4,
Oxld1, Traf3ip3, Dyrk4, Elf3, Zfp74, Lrp8, Odf2, Hspb9, Pip4k2b, Dhx58, Zbtb9, Zbtb7a, U2surp, Lce3b, Islr2, Wtip, Map7d1, Unk, Rps6ka5, Lrrc8d, Casq2, Vrk2, Myo1g, Tmem267, Catip,
Itm2b, Babam1, Serpinb6b, Lpar4, Cacnb1, Nde1, Itgb1bp2, Ccng2, Mast4, Atosa, Trim44, Cntln, Vma12, Dysf, Stkld1, Cxcr3, Them6, Rpgrip1l, Tdrd9, Yap1, Itgb8, Meis1, Lrig3, Mtnd1, Keap1,
Dusp2, Ddi2, Dtx3, Vamp8, Scmh1, Vopp1, Zfp697, Hs2st1, Spata6, Mturn, Rasgrp3, Bcl2a1a, Ikbkg, Dlx2, Arap2, Tmem218, Dhrs11, Fam50b, Dock11, Ldb3, Cyba, Slc4a1ap, Scg5, Mcc, Tmem14a,
Cenpw, Mecr, 4930544D05Rik, Pate2, Ccdc112, Vav1, Lifr, Hemk1, Sike1, Gse1, Btg2, Slc35a2, Hic1, Ajuba, Poli, Pam16, Dus4l, Ube2i, Bicd1, Eif3e, Slc6a21, Plin2, Adamts5, Lep, Chrac1,
Or5i1, Tle3, Abca6, Tmem198, Phospho2, Drosha, Fam185a, Yif1a, Mto1, Spata45, Zdhhc7, Ppip5k1, Plxna2, Mmp15, Dok4, Lztr1, Agfg1, Pdzrn3, Ptpre, Pnpla6, Chkb, Tes, Dusp12, Rbm48, Coro2a,
Tmem161b, Rif1, Ednrb, Aurkaip1, Atg2b, Gjb4, Rev1, Cdc42bpa, Fgl2, Fbxo32, Tpm1, St8sia6, Socs3, Vdr, Mfap1a, Msmo1, Ldlrad3, Gsk3a, Rxrg, Yipf2, Ttll1, Htra4, Mcts1, Kctd14, Tusc1,
Pelo, Prelid1, Cadm1, Klk9, Edil3, Hspbap1, Hibadh, Klhl10, Gm21969, Drc8, Dlec1, Prkd3, Cfap46, Eif2d, Ino80b, Wdr43, Ccsap, Plb1, Ctbp2, Fermt3, Plp2, Ddt, Cxcl1, Lrrc75a, Bbc3,
Slc23a2, Timm9, AA474408, Wfdc17, Nedd8, Ccl3, C1ql4, Zfp850, Cks1b, A830082N09Rik, Slc38a1, Gtf3c5, Mapre3, Tmem19, Itpka, Pla1a, Prrg4, Cdc25b, Eef1b2, Eif5, Deaf1, C9, Ccp110, Srpk1, Gstp1,
Noc3l, Lrif1, Myo7a, Prkcb, Ranbp3, Ctnnd1, Obi1, Armc8, Gas2l1, Asah1, Gpalpp1, Mkrn2, Manf, Cers5, Aurkb, Spata18, H2-Eb1, Ska1, Cldn12, Nopchap1, Ubl3, Vps53, Kpna4, Usp36, Zfp984,
Chmp3, Zfp266, Pfdn5, Mtmr3, Fzd1, Btn2a2, Ptgir, Cldnd1, Agtrap, Rps6ka3, Coq5, Elavl2, Vmn2r117, Rnf38, Chrm2, Rasgef1b, Bfar, Pjvk, Sin3b, Sqstm1, Wdr35, Poc5, Tbc1d22a, Cab39l, Lck,
Ticam1, Rab8a, Lhx6, Manba, Zfp764l1, Nsun5, Gm28308, Spice1, Btc, Rpl35, Chchd2, Atp13a1, Rdh16, Lig3, Rdh1, Slx4ip, Kctd13, Nrip3, Tpd52l2, Unc93a2, Lurap1l, Ifitm10, Flrt2, Atad2b, Hspe1,
Mapk6, Chp1, Aco1, Cldn20, Rab3c, Plekha4, Ebf3, Tmem203, Ube2l6, Ttc21a, Fpgs, Hikeshi, Dnajc19, Pdhx, Parg, Mtmr2, Snrpc, Hmbox1, 1700056E22Rik, Psmc6, Mrpl28, Pml, Unc13d, Pkd1l3, Mdh1b,
Lasp1, Desi2, Cntn1, Serpine2, Rrp8, Tnc, Smc2, Cirsr, Trim21, Lsm1, Ankrd37, Cdk9, Armcx3, Arid5b, Slc4a5, Dnajc27, Ptgr1, Riox2, Sirt7, Kri1, Arap3, Lsm8, Cfap221, Wee1, Ucp1,
Pdik1l, Epb41l5, Prm3, A830005F24Rik, Ror1, Cog3, Sdr16c6, Utp18, Adi1, Shoc2, Eps8l1, Snd1, Nlrp6, Cdadc1, Adamts10, Ddx6, Morf4l2, Zfp395, Rpl37a, Fdps, Aptx, Mars1, Ccin, Tagln2, Rad50,
Lrrc71, Pex3, Apbb2, Sntg1, Selenos, Sapcd2, Prkd2, Purb, Zc3h12a, Phyh, Mbip, Pkn2, Ubox5, Ilrun, Atxn7l3, Ces1a, Pex16, Mrgpre, Egfl7, Rilp, Bcor, Casq1, Mycbp2, Pyurf, Pgbd1,
Cfap54, Atf4, Tmem223, Elmo2, Tgtp1, Slf2, Snapc1, Stat6, Tmem266, Ece2, Ism2, Rprd1b, Dlgap1, Tmem132a, Abcb1b, Ficd, Get4, Emx2, Rmi2, Polr1c, Ier3, Wwp2, Plxnb3, Cfap97d1, Ift140,
Clpx, Fam32a, Prickle3, Tpx2, Nqo1, Slc25a32, Airim, Rmnd5b, Disp2, Necap2, Nol3, Ldlrad4, Myo9b, Bicdl2, Traj11, Cenpi, Dnajc12, Tox4, Edem2, Mif, Tnfrsf26, Lrrc32, Fam219b, Ebf2, Smox,
Sfswap, Rbm8a, L2hgdh, Zscan29, Nectin2, Atp10d, Tpgs1, Rad18, Ttc32, Ift81, Fam53a, Samd12, Pacsin2, Hpf1, Etv5, Col15a1, Igf1r, Rab33a, Cdiptos, Aldh1l1, Sgpp1, Tgif2, Ccdc61, Actr2, AI854703,
Dkk2, Pdf, Snx12, Frat2, Cspg4b, Amdhd2, Nckap5, Tmub1, Hipk4, Mmp28, Dpm1, Ndufb11, Samd9l, Lancl1, Cat, Anxa7, Spns1, Zyg11b, Zfp354c, Cyb561a3, Srpx2, Naa80, Filip1, Slc30a5, Ttll10,
Serinc5, Dnah1, Cyb5d2, Kmt5b, Pafah1b2, Irf8, Atp1b1, Zfp971, Zfp825, Mrpl23, Klhl8, Lrrk2, Adnp, Gtf3a, Tceal9, Prl3c1, Inf2, Ptch1, Slc37a2, Ldb1, 3300002I08Rik, Tlr13, Tex264, Akt1, Fbl,
Rdh8, Gpr75, Rragc, Ndufb9, Fam180a, Vasp, Itsn1, Dido1, Smarcc1, Adar, Phc3, Hmg20b, Dclre1c, D930020B18Rik, Blcap, C1ql1, Slc4a10, Tfpi, Nckap5l, Mcam, Gm28557, B4galt4, Zfp64, Mrpl49, Ap1s2,
Nalf2, Rab34, Tgtp2, Myl12a, Axin1, Brms1, Hr, Flad1, Parl, Oxa1l, Cbln4, Btbd6, Adhfe1, Ighv8-12, Rnf8, Mysm1, Cyp1b1, Ndufaf2, Faf2, Mmp14, Polr3h, Slc75a1, Tpcn1, Garnl3, Acss1,
Sorl1, Ext1, Wdr6, Hmgb3, Adam22, Copz2, Creg2, Zdbf2, Sh3bgrl3, Basp1, Ascc1, Trac, Rin2, Fcgr1, Pef1, Amn1, Phtf2, Nomo1, Recql5, Klf8, Gm826, Batf3, Noxa1, Wdfy2, Csnk1a1,
Sele, Ocel1, Bank1, Arhgef9, Zfyve28, Acot4, Nelfa, Zfp942, Abi2, Dnal1, Tmem126b, Cad, Dnmt1, Ccdc93, Rnf185, Znhit1, Saxo6, Srfbp1, Scamp3, Uqcrc2, Pianp, Col12a1, Zrsr2, Melk, Ap2b1,
Septin1, Zfp160, Krtdap, Paics, Tspan9, Shroom3, Actr10, Cyp26a1, Abcf3, Cdc42se1, Agrn, Lgr4, Isoc2a, Pcnt, Sox15, Eme1, Pgf, Tfap2c, Tpm2, Hbs1l, Rom1, Csf2ra, Tnk2, Katnal1, Eloa,
Mkx, Ubac1, Cox10, Iqgap3, Tlr6, Arrdc3, Mettl28, Med9, Arhgef10, Zfp646, Hrh3, Penk, Cers6, Pitpnm3, Elob, Rpusd4, Chchd7, Rgs20, Dlx5, Camkk2, Gmds, Pkp4, Ano10, Foxs1, Abcc3,
Cnpy3, Slc43a3, Miip, Marcks, Jakmip2, Tmem37, Atp1a3, Slc39a2, H60b, Zfp507, Lzts2, Sytl2, Cyp2c23, Ccno, Rpl6, Hycc2, Selp, Wnt5b, Pdk3, Spata7, Lysmd4, Dcaf12, Cdyl, Suco, Rmdn2,
Socs5, Ccdc159, Ccdc191, Sdr39u1, Supt4a, Btbd7, E4f1, Pappa2, Steap4, Capns1, Homez, Arhgef28, Gm26620, Slpi, Rragb, G3bp1, Vps26b, Casp6, Lsm4, Nob1, Tubb2b, Scn5a, Spata3, Crlf3, Lins1,
Sult6b2, Zfp935, Pcf11, Zfp385b, Josd1, Stac2, Bbs12, Eif2b4, Magi1, Oacyl, Pilrb2, Tmc5, Slc6a8, Tcfl5, Klhdc8a, Rfx3, 4930524J08Rik, Otop2, Sh3bgrl, Zfp819, Git1, Bcorl1, Vps4b, Nup107, Kdm7a,
Arhgap15, Polrmt, Parp10, Mob3b, C2cd2l, Smndc1, Sox8, Zfp101, Rusc1, Pomt1, Mtmr14, Sertad3, Numa1, Zfp652, Scg2, Tmem108, Dsel, Mmp9, Gpr153, Mrpl1, Ncbp1, Peg10, Ero1a, Nsdhl, Mettl21a,
Ifi211, Safb2, Arih1, Txnrd2, Mcm8, Ppp2cb, Psma8, Slc7a2, Katnb1, Atp8b3, Tusc2, Nfatc4, Defb52, Gpkow, Ifi213, Nucleolin, Prkaca, Themis2, Ints11, Caly, Ghitm, Slc35h1, Akt2, Rheb, Sema3e,
Prdx5, Erap1, Ddit3, Ddx3x, Iqank1, Il11, Mdc1, Dennd4b, Slc16a13, Psmd2, Peli2, Pomp, Gda, Kbtbd12, Armh1, Slc39a4, Ing2, Csf3, Fbxw2, Stk10, Galr2, Med24, Zmynd10, Csnk1d, Abhd14b,
Dppa3, Brinp1, Vangl2, Extl1, Gpr37, Psme3ip1, Kiaa0100, Ensa, Ccr1, Plekhm1, Slc13a1, Ginm1, Cdh17, Myo18b, Ttc5, Wdr44, Tmed5, Zfp459, Plekhg4, Trabd2b, Fstl1, Tmem201, Pfkfb2, Akt3, Lap3,
Bora, Klhl38, Ccdc6, Npsr1, Zfp867, Fahd2a, Wscd2, Ptx3, Exoc7, Pold4, Trpv3, Qtgal, Galnt12, Pkd1, Rbm10, Cd164, Patz1, Thnsl1, Rfxank, Slco3a1, Card14, Ctss, Rbm33, Mrpl3, Sord,
Zdhhc16, Pdcl3, Adap1, Zfp335, Gemin7, Cacul1, Kifc1, Dok7, Psme3, Crkl, Insm1, Ciz1, Cdkn2b, Zfp326, Pcmtd2, Or2f1, Scoc, Asb8, Becn1, Acvr2b, Gpatch2, Pcbp2, Nkain4, Coq4, Lmod3,
Herc2, Nat8f1, H2az1, Adgb, Cdh10, Arid2, Fkbp8, Iqsec2, Pcm1, R3hdm4, Rnf113a1, Kcnk3, Taf1, Mrps9, Fut10, Gmpr2, Commd1b, Kansl1l, Fcor, Septin7, Zfp62, Adra1b, Ptov1, Las1l, Klhdc8b,
Trbv13-1, Impg2, Dab1, Nr2c1, Bloc1s1, Lrrc40, Enc1, Bcas2, Tmem128, Selenoh, Rdm1, Fancl, D7Ertd443e, Ppcs, Plod1, Brd4, Birc2, Depdc5, Epsti1, Serpine1, Lpar1, Lss, Mapk1, Zfp235, Macir,
Gm3336, Mpo, Acer3, Vbp1, Mad1l1, Rhpn2, Panx1, Neurl3, Smc1a, Tlcd3a, Ptgr3, Cycs, Tmem215, Ccl8, Arl16, Pigf, Mef2c, Ip6k1, Gm42674, Crtc3, Bcr, Mafg, Pop1, Eif3l, Brd3,
Gata6, Ptges2, Mical1, Mfhas1, Wnt3, Xrra1, Tsc22d3, Ergic1, Rab7b, Celsr3, Rnf34, Pdpr, 2900026A02Rik, Lyl1, Tmem80, Pias3, Gm2042, Rufy2, Mboat7, Tyw2, Glmn, Slc49a4, Rbmx2, Dock6, Abca4,
Wdhd1, Stum, Icam5, H2bc22, Mt1, Slc9a2, Scly, Kctd18, Slc25a17, Cdk2ap2, Dtd1, Tirap, Ptprk, Pitpnm1, Ppp1r3f, Napg, Eva1b, Galnt18, Ccdc182, Mtmr9, Rps19, G2e3, Haus5, Irf4, Cep19,
Gpx8, Defb48, Cstf2t, Cadm2, Osbpl7, Mtpap, Tgfbr2, Ddias, Mrpl16, Proc, Smarcal1, Coq9, Sgk2, Acer2, Itch, Mrps14, Cyld, Erlec1, Gper1, Lamtor5, Pdp1, Plscr4, Wrn, Serf1, Tbk1,
Cyb5r4, Pcid2, Prune1, Hars1, Ndufaf1, Eif4a3, Brf1, Pole, Dennd5b, Cptp, Parp9, Dcun1d3, Bap1, Ccnd1, Alkbh3, Glmp, Ankrd44, Gtpbp1, Borcs8, Eef2, Exoc3l, Nol12, Tmem253, Wdr7, Atp5mj,
Elf4, Tnfsf13b, Fmnl3, Klhl2, Cdc25c, Ddr1, Hlcs, Prdm11, Tcf7l2, Ms4a19, Zbtb33, Ythdf1, Usp31, Xiap, Pom121, Nudt12, Tmem184b, Atp5mc3, Ttc38, Igkv1-110, Srp14, Pinlyp, Catsperg1, Elp2, She,
Prr5l, Tnpo1, Taldo1, Nudt3, Kif13a, Mgat1, Fstl3, Pradc1, Bambi, Pdcd2l, Mrpl50, Acot9, Cntnap4, Wars1, Klhl11, Apbb1ip, Sema3b, Cdc37, Gbp9, Selenoi, Sod1, Vnn3, Nap1l2, Atp2b2, Ak1,
App, Timm22, Ca13, Vasn, Rictor, Ttc41, Zfp365, Wwc2, Kif13b, Rfwd3, Fv1, Nisch, Dnajc10, Calcoco1, Tfcp2l1, Ggt1, Ccbe1, Siah1a, Ifi207, Fst, Stox2, Neil3, Tbc1d20, Fcrl5, Gcsh,
Pot1b, Fat1, Cenatac, Riok1, Ripk1, Rab39a, Ezh1, Zfp764, Isg20, Gm29394, Ifitm2, Pla2g15, Ass1, Poglut3, Ninj2, Sltm, Calhm2, Acot1, Ilk, Ecsit, Mark2, Erlin2, Mrpl57, Rpl18a, Prpf40a,
Vps37d, Zfp280d, Kremen2, Nfe2l2, Rnf227, Pla2g4b, Chil3, Ccdc78, Gm10800, Sdhaf2, Selenoo, Hk3, Plaur, Slc23a1, Dcaf1, Ptrhd1, Ubac2, Blmh, Bcap29, Igtp, Zfand5, Ocstamp, Dstyk, Ost4, Pigb,
Hhat, Trmt1, Farsa, Gtf3c6, Tmem39b, Arrdc2, Sun2, Invs, Kat6a, Samd5, Rbpms, Stard4, Snap29, Sertad1, Or5v1, Coq10b, Spem1, Zfp324, F2rl2, Kcnh2, Tspyl5, Ca2, Cmc4, Mbnl2, Med7,
Fosl1, Smchd1, Slc35a5, Abhd10, Retreg1, Rtel1, Prpsap2, Ctu1, Psmc3ip, Kirrel1, Cfap91, Garin5b, Usp6nl, Stpg1, Iglon5, Spag4, Ano8, Tnfsf14, Smim20, Rasgrp1, Slc26a2, Tsnax, Ccnf, Tcf19, Ssr4,
Itgam, Gm19426, Arpc1b, Tmigd3, Kcnk6, Dnajb4, Bola3, Txnl1, Krt8, Tmcc2, Zfp518b, Brd10, Bbs5, Defb26, Kdm3b, Eif2s3x, Sh2d3c, Zfp184, Rps28, Parp6, Gata4, Ankra2, Fastkd1, Marchf4, Vkorc1,
Plk4, Sync, Crebl2, Zcchc17, Abcc4, Oip5, Micu3, Zfp868, Oaz2, Tmprss2, Sri, Galm, Efhb, Efcab3, Zbtb17, Clec4a1, Pram1, Lsm6, Cript, Dok5, Klhl18, Rasa4, Jak1, Emc3, Acadvl,
Irf2, Gucy1a2, Klhl42, Fzd2, Satb1, Incenp, Ufsp2, Dock8, Cd300lb, Ndel1, Armcx1, Krtap20-2, Srebf1, Trav10d, Letmd1, Klrb1a, Adam15, Cyb5b, Mfsd6, Arhgef19, Aqp3, Col9a3, Gtpbp6, Gpi1, Ociad1,
Itgb3bp, Mettl8, Atmin, Spmip2, Pdk2, Id2, Supt20, Nmu, Katnip, Ap3s1, Trio, Gab2, Sh2d1b1, Stat5a, Rps6ka2, Lipn, Ppp1r14a, Dennd5a, Olr1, Angptl1, Zfp398, Il4i1, Ccr5, Clec18a, Smpdl3a,
Zfp84, Zfp820, Syt7, Ifi27l2b, D16Ertd472e, Pdlim3, Slc14a2, Plekha3, Cdkl1, Zfp563, Ccdc38, Ccna2, Tomm70a, Pde12, Mkln1, Slbp, Coasy, Wfdc3, Sash3, Ints3, Sec31a, Whamm, Acin1, Fnip1, Cacna1g,
Cblc, F10, Zc2hc1c, Ak2, Vat1l, Snai3, Tbcel, Akt1s1, Mrps6, Cfap20, Or51ab3, Sppl2b, Rufy1, Klhl21, Cwc15, Usp46, Actl6a, Gpr137, Abl1, Havcr2, Hdac1, Elmod3, Usf2, Dhtkd1, Phf1,
Crp, Rnaseh2c, Zfp524, Rufy3, Ankrd40, Potefam1, Rsbn1, Dpysl3, Cops4, Plxna4, Kdm4d, Scube1, Zfp871, Pex11b, Ppp5c, Kif17, Timd4, Tubb4b, Trbv12-1, Slc45a3, Fbxw7, Ndufb4, 4930550C14Rik, H2-T25, Mrps33,
Cdc25a, Retreg2, Stx19, Trim39, Fam169b, Foxk1, Ganc, Mmp3, Dyrk1b, Polg, Crip2, Timm17a, Traf7, Actn1, Ubfd1, Tmem271rt, Rnf40, Tpk1, Syt2, Bdkrb1, Ube2z, Slc25a5, Carinh, Cdca5, Mgat4c,
Clec1a, Dlat, Zfp994, Dnali1, Or6z7, Ppa2, Morn4, Cnn3, Nlrp14, Gins1, Ntpcr, Dcakd, Rbbp4, Lipa, Slc2a13, Slamf1, Spg21, Mapre2, Zfc3h1, Traf3, Snapc5, Aggf1, Mtch1, Krtap2-22, Syngr2,
Zbtb32, Eif3i, Ccdc138, Nek10, Radx, Nr4a1, Hivep3, Iqub, Asb6, Txndc16, Endov, Zcrb1, Gzmb, Kcnq4, Rpia, Lypla1, Ephb2, Sesn1, Themis3, Dkc1, Ap4s1, St3gal2, Or5m3, Clcn4, 9430015G10Rik,
Spns2, Tmem216, Zfp949, Antkmt, Rala, Zfp612, Matr3, Smg9, Gm5150, Exosc8, Phf7, Wwtr1, Sucnr1, Zwilch, Scn3b, Ccdc170, Gpr84, Rnd1, Serac1, Brpf1, Ptgis, Mgat4b, Slc25a18, Lrch2, Ano6,
Adra2b, Dyrk1a, Or7d9, Nup153, Amz1, Nr6a1, Dnajc14, Pitpnc1, Cxxc1, Tbkbp1, Tars3, Chpf, Cluh, Fgd6, Apeh, Nmbr, Ndufa3, Pigm, Rab3il1, H2ac13, Cmah, Abhd3, B3galt6, Psen2, Adprh,
Irf7, Fkbp1a, Arhgef17, Lactb2, Sgk1, Smg5, Msr1, Phf11b, Trim68, Tmem144, Dram1, Stc1, Slc27a2, Trim30c, Txlng, Washc1, Trpt1, Itgb7, Afg3l2, Zfp638, Eapp, Stard6, Eef1g, Mavs, Cfap97,
Ccdc102a, Pcyt2, Zbed3, Phrf1, Ikzf5, Ptgs2, Ush1g, Snx16, Gngt2, Fth1, Prodh, Thap1, Medag, Hdhd5, Card9, Ormdl1, Npas2, Kpna6, Resf1, Ttc13, Slc4a11, Slc39a13, Mro, Camsap2, Coa3,
Cacng2, Pcnp, Actn3, Wipi2, Tcf3, Nod1, Kif23, Gm9945, Mgrn1, Pidd1, Asic2, Atrnl1, Mrpl9, Rnasek, Nhsl2, Myo1c, Setmar, Grhpr, Phf21a, Haspin, Yme1l1, Btrc, Ighv6-4, Krtap1-3, Abcd3,
Dars2, Tigit, Gabpb1, Pgap3, Dpy19l4, Sirpb1c, Rad1, Vps11, Adss1, Ap4m1, Tuba8, Gsr, Nrxn3, Erp29, Zdhhc2, C2cd3, Hp1bp3, Cdk10, Ppm1g, Sh3tc1, Slc46a3, Gm5141, Pink1, Pepd, Cd68,
Bspry, Foxp1, Apoc2, Ftsj3, Gm5464, Camk1, Irf2bp1, Zfp839, Myorg, Col7a1, Cldn10, A730049H05Rik, Nek11, Yjefn3, Glt6d2, Tmtc4, Ube2d1, Nuf2, Ppp2r2a, Negr1, Wasf1, Fbxo21, Col11a2, Rnf2, Pbk,
Nr1d2, Ankrd28, Zbtb44, Zhx1, Map3k20, Sspo, Dipk1a, Ipo7, Cp, Zfp462, Smyd3, Napsa, Dhx34, Zbtb14, Prorsd1, Acadsb, 2010315B03Rik, Commd4, Setdb2, Serf2, Zfp866, Pde4d, Fndc3b, Dlgap2, Mtf1,
Nxt1, Ncoa6, Adam23, Pld6, Nptx1, Bag2, Slc22a2, Pcnx4, Zscan10, Ccnt1, Msn, Wdr48, Il17rc, Stag2, Fam114a1, Sgcb, Tuba1b, Ubn1, Adrb2, Prkag2, Pan3, Smap2, Fer, Tspan3, Lmf1,
Hint2, Gm16253, Mrps34, Cox4i1, Timm21, Fcrlb, Nlrx1, Slc38a6, Mcf2l, Hprt1, Nup155, Zfp444, Mfn1, Sqor, Sulf2, Tfrc, Ncapg2, Cldn17, Pla2g4c, Pard6b, Elp5, Mov10, Casd1, Grb10, Rnf7l,
Adam32, Mpv17, Vmn1r210, Nsfl1c, Gapdh, Zfp607b, Daglb, Cd38, Ier5l, Pex6, Med11, Top1mt, Rpp14, Wdr3, Ankef1, Alkbh4, Glrx, Ythdf2, Cd300a, Ccdc9b, Top6bl, Cdpf1, Pard3b, Colq, Otub1,
Plekha8, Shank1, Ms4a4b, Endog, Rfx1, Vav3, Slc35g3, Ern1, Ndufc1, Cenpu, Meltf, Rab5b, Mettl4, Lrp10, Dnm1l, Raf1, Golga7, Lyn, Wdpcp, Mlana, Clic4, Sp140l1, Ptprs, Cdh24, Ints6l,
Tbc1d8, Glrx2, Pcsk4, Sf3b6, Pik3r1, Tatdn3, Birc5, Isyna1, Six1, Plekhd1, Snx5, Tlr8, Dpf1, Acss2, Rcan2, Nsmf, Syn1, Flii, Gpbp1l1, Zbtb8os, Accs, Mideas, Slc1a4, Cnn2, Rnf144a,
Kntc1, Ndufs1, Dnaja2, Commd3, Ep400, Bysl, Fam78a, Psma1, Nxpe2, Ddb2, Galntl6, Pbrm1, Mief1, Lrp6, Rnf11, Spart, Arhgef11, Hoxa4, Ntrk2, Csn3, Tpm4, Gpatch2l, Mpp1, Mpp3, Zfp119a,
Utp14b, Bard1, Cacna1h, Pik3c2b, Hyal2, Nsg1, Ly6h, Plpp1, Cspg5, Pla2g4f, P3h1, Ifitm3, Stard8, Septin8, Rhno1, Srpk2, Chic2, Ndufaf6, Chrna4, Utp14a, Gys1, Pcnx1, Fam20b, Atp6ap2, Efhd2,
Tceal3, Casp8, Necab2, Gjb2, Prr15, Cuedc2, Snx17, Map3k10, Pikfyve, E2f2, Msl3, Mrpl11, Exog, Ppm1a, Notch1, Ube3a, Lysmd3, Slc9a5, Pkhd1, Maged2, Carm1, Sem1, Jade2, Tex19.1, Syvn1,
Ntn1, Ston1, Ank3, Polr2e, Kif26b, Chek2, Bcat2, Smim29, Tomm5, Or1o2, Cdk11b, Cdca4, Paqr7, Plekhg1, Nfu1, Ccdc126, Hspa13, Ash1l, Hnrnpll, Pou5f1, Deptor, T, Mgst1, Ran, Gm10160,
Dph7, Pla2g7, Ptma, Luzp1, Mtnr1a, Rtl8c, Nlrp3, Chd8, Tex10, Thoc3, Rps24, Aprt, Tspan17, Arhgef4, Plpp7, Arhgap25, Styk1, Tlr12, Adad1, Pcnx3, Timd2, Pank1, Pigw, Eya1, Hoxd3,
Zbtb35, Smarcd3, Il4ra, Tmem243, Oxsm, Cyp2j6, Map2k5, Lrrcc1, Dmxl1, Clec10a, Mrps18c, Utp15, Atl1, Mast1, Ndufaf7, Mark4, Epg5, Nelfb, Rora, Klf5, Ube2b, Zfp511, Mettl13, Meaf6, Dnajc16,
Insig2, Senp7, Gpn3, Sema4f, Coq2, Acadm, Cryzl2, Efr3a, St8sia1, Arhgef7, Mtrr, Ccdc14, Prdx1, Pcdhb12, Stau1, Tor2a, Gnai3, Ktn1, Ccs, Olfml3, Gsta1, Hgh1, Ndufa1, Cyth3, Rab20,
Ftl1, Cacng3, H2bc9, Borcs6, Nek8, Med19, Jpt1, Atp13a4, Frs3, Vezf1, Tm7sf3, Epas1, Cwc25, Sugct, Rps20, Clec4g, Ubald1, Bcl9l, Samtor, Ddx23, Phldb2, Ppp1r37, Hsd17b2, Rbm12b2, Calr,
Slc25a3, Asic3, Rasl11a, Gpr155, Trub2, Pcbp3, Snai1, Gbp11, Wfdc16, Fbxo45, Abhd17a, Rnf167, Plcl2, Eif3d, Mthfd1l, Tuft1, Prpf8, Ube3c, Rnf121, Cd86, Tlr5, Psma2, Med22, Eif5a2, Thbs1,
Golm1, Tmem191, Trappc14, Glb1l, Enho, Txndc9, Hmgn3, Akap8, Sirt6, Fkbpl, Cep43, Marchf7, Plppr3, B3galnt1, H4c1, Pogz, Abhd17b, Ccdc92, B230307C23Rik, Kif1c, Brd8dc, Sh3bp5l, Ncf2, Arid5a, Myct1,
Slc26a6, Cstb, Nr4a3, Atg4c, Tmco4, Smarcc2, Ralgapb, Cast, Idh3b, Plcg1, Swt1, Krt80, Cdc34, Ccdc186, Vmac, Dop1a, Plcd3, Ccn2, Dnai1, Macrod2, Sncb, Mlkl, Stox1, Fgfbp3, Zfp148,
Nrde2, Cnot9, Ambra1, Kank2, Osgin1, Ogt, Plekhj1, Pfdn1, Entpd6, Procr, Cdk15, Mks1, Tmem169, Zfpm1, Zdhhc8, Dpy19l3, Rbfox2, Lrrc39, Cklf, Btnl9, Tlcd2, Pkp2, 4930553M12Rik, Lbx2, Ccdc15,
Gmeb2, Wdsub1, Rasa1, Zc3h4, Pgap6, Socs1, Nrp1, Rsrp1, Yrdc, Hebp2, Efcab12, Foxa3, Inpp5j, Trim45, Clec7a, Megf11, Tomm40l, Ppara, Ccdc174, Klhl3, Bri3, Paox, Vdac2, Grin1, Qtrt1,
Gm10384, Ddr2, Galnt1, Tnfsf9, Slc35g2, Ube2v1, Ddx42, Spata32, Azi2, Pim3, Exoc4, Mob3a, Wdr81, Mnat1, Rsf1, Hnrnpl, Rnase4, Vps45, Stt3a, Gid8, Tubgcp5, Zdhhc12, Atad2, Nol11, Lyrm7,
Traf2, Pnpla3, 1700012B07Rik, Slc28a2, Fzr1, Osbp2, Timm50, Exoc1, Tprg1l, Camk2a, Magi2, Hsd17b6, Zup1, Kpna3, Msh2, Ddx50, Pbx2, Nnt, Tacc3, Mfn2, Rarg, Rapgefl1, Phf24, Radil, Golph3l,
Hip1r, 2010109A12Rik, Cdhr4, Srsf10, Bcat1, Gipr, Cnmd, Rad9b, Mtx3, Cercam, Wac, Tab2, Nxph1, Zfp366, Tspan10, Cacfd1, Man1b1, Rabgap1l, Nsun4, Zmynd12, Tmem210, Washc2, Kif20a, Vma21, Pros1,
Armc6, Uncx, Acbd5, Tmem196, Gtf2h4, Ddx31, Mef2b, Kcnc3, Ibtk, Hlx, Esam, Ttc27, Dmc1, Serhl, Alg12, Elobl, Snap25, Trf, Tamm41, Rassf3, C1d, Adk, Nemp1, Aaas, Sec61b,
Ptpdc1, Ankrd13a, Gfm1, Nploc4, Cd274, Malsu1, Carnmt1, Crmp1, Pcna, Qtrt2, Ik, Mrpl55, Vim, Atl2, Map1lc3a, Ildr2, Tstd3, Angpt2, Taf12, Camk2b, Sec61a2, Pgm2l1, Polr2h, Rnps1, Pycr1,
Ccdc181, Mctp1, Ak3, Zfp280c, Unc5b, Lypd1, Alg10, Sack1h, Lin54, Ttc1, Npcd, Snf8, Mtfr1l, Gzme, Cidea, Rcor1, Glud1, Dusp9, Esyt2, Map1a, Sde2, Siva1, Sema6c, Nacad, Slc6a4,
Lnpep, Patj, A330017A19Rik, Zfr, Gpatch11, Gm10778, Rmnd1, Nudt17, Ptgs1, Akr1c20, Col5a2, Enox2, Rassf4, Nom1, Dhx30, Chrm3, Ccl4, Il23r, Sorbs3, Plekho2, Sgsm3, Dhrs1, Ifngr2, Eaf2, Arhgap12,
Mpv17l, Npepps, Cadm4, Gpr180, Ccnk, Abcb4, Cyria, Robo3, Ndrg3, Ss18l1, Nt5dc1, Gle1, Creb3, Vmn2r74, Dgat1, Arsj, B3gnt8, Xrcc6, Mertk, Atm, Gtf3c2, C030005K15Rik, Tmem65, Ivd, Abca7,
Ypel5, Surf1, Evi5, Itgal, Ipo8, Srrm2, Cr1l, Scnn1g, Hoxc10, Lrp1, H13, Ctnna1, Acyp1, Fam171b, Gstcd, Upf3a, Oat, Txnrd3, Pex11g, Zcchc10, Gm10642, Serpina3f, Meig1, Mpped2, Map4k3,
Lztfl1, Tmem160, Zfp664, Mmp13, Tinf2, Ighj1, Sypl1, Zfp87, Zik1, Cnot4, Stard7, Nek6, Gm2a, Zfp39, Myh14, Nfxl1, Dtl, Ddx49, Gfra2, Dnajb14, Disc1, Adora3, Foxc1, Slc22a16, Leng1,
Rab3gap2, Fastkd5, Ift74, Kidins220, E030018B13Rik, Fmc1, Cmklr2, Defb28, Foxp4, Spag16, Cdk5rap3, Myh10, Nfs1, Ube2k, P2ry13, Brox, Krtap12-21, Smarcb1, Cenpb, Ncf4, Ccnj, Rfc2, Metap2, Entpd7, Anapc16,
Siral2, Slamf9, Serpinb10, Zfp712, Cstad, Mier3, Man1a2, S1pr3, Fgf16, Pgk1, Cmklr1, Maf, Clec12a, Tmem119, Dzank1, Iscu, Phc2, Hcfc2, Gm21992, Slc12a4, Pdgfb, Rpl28, Cemip2, Chd9, Slc25a10,
Rpa1, Kif3a, Nectin1, Naa16, Daam1, Zfp748, Noc4l, Casz1, Isl2, Cuedc1, Zcchc4, Scaf4, Jag1, Tmem151a, Plcb1, Dkkl1, Gpx4, Scn1b, Fabp4, Phyhd1, Tmem38b, Clca3a1, Pdk4, Dusp10, Slc24a5,
Stx5a, Map2k1, Frmd4a, Vwa1, Senp2, Tmem163, Srsf1, Ppat, Kifc2, Pbx4, Stx17, Dnase2a, Klrk1, Slc18a1, Prr3, Wapl, Zfp442, Xpa, Cbfa2t3, Mon1a, Ier2, Acvr1c, Tob2, Setd1a, Chd2,
Als2cl, 4930583I09Rik, Lig4, Farsb, Kcng3, Hsd17b10, Dis3, Srsf5, Bcl3, Park7, Ccdc122, Sidt1, Zdhhc13, Ing5, Dhrs4, Sco2, Gon7, Cyth2, Pigyl, Zdhhc4, Slc46a1, Nedd1, Sf3a3, Adrm1, Nono,
Rcan3, Plekhg3, Eif4e2, Plch1, Fam76a, Dcp2, Cfap300, Arb2a, Xpr1, Orc4, Arf5, Ikbke, Pias2, Oser1, Zfand3, Map1b, Zbed4, Pcyox1, Rsrc1, Bcl2l15, Zfp112, Cdk12, Nrg4, Pkn3, Prim1,
6330409D20Rik, Cd22, Dda1, Ccdc179, Fbxo44, Gab1, Phpt1, Cyb5r3, Fam234b, Tmem217, Cox8a, Zfp523, Il36a, Wdr83, Rrm2b, Tcta, Anpep, Mta3, Stap1, Itpa, Acd, Urod, Kctd10, Thrap3, Dram2,
Asphd2, Adrb3, Zfp236, Anapc11, Adprs, Fxyd4, Trim3, Fam91a1, Tmeff1, Hnrnpc, Ccdc66, Bcl6b, 4933406P04Rik, Ahnak2, Ccdc77, Ndufv3, Inpp4a, Ahsa2, Nt5c3, Rdh16f1, Faah, Pnp2, Aadat, Farp2, Sumo1,
Ypel4, Trafd1, Plekha6, Arf3, Impa1, Tmem138, Rnf7, Aebp1, Cibar1, Hpdl, Lrrc41, Cstdc2, Ccdc51, Mx1, Taz, Xpot, Tk2, Rnasel, Gltp, Ercc1, Rpl17, Camk1d, B3gnt7, Spx, Dusp28,
Cetn4, Cldn4, Klhl15, Slc25a45, Ucp2, Spry2, Hoxb6, Elapor1, Tmem179b, Map3k5, Degs1, Stxbp6, Usp35, Pkib, Tut4, Zfp13, Lmnb2, Atp5mc1, Vta1, Txnrd1, Gm13889, Mms22l, Map4k4, Bmx, Pcp4l1,
Tceal8, Gemin8, Ccdc47, Spag7, Aff4, Dhcr24, Adamts9, Gm37389, Cd83, Ezh2, Tjp1, Vamp5, Pex7, A630001G21Rik, Klhdc3, Sys1, Ctdspl2, Nexn, Aif1l, Dlx1, Piga, Ndc1, Fkbp4, Eeig2, Csf3r,
Fcgbp, Vps39, Zfp827, Ccdc32, Spats2, Dmxl2, Trip6, Ppfia4, Kcnip2, Mtmr11, Adam10, Ankrd34a, Rpl9, Hk2, Slc17a9, Boc, Adat3, Abhd18, Skap2, Ubiad1, Fgfr2, Lhpp, Nptxr, Ulk2, Mrps18b,
Ankmy2, Cxcl15, Hoxc13, Gcm2, Ccng1, Ptpn4, Wars2, Tmem154, Adgrl4, Crnkl1, Ubxn8, Stxbp2, Iba57, Ggnbp2, Rnf130, H2-DMb2, Snai2, Galc, Dtx4, Sec23a, Loxl1, Lmna, Sipa1, Pcdh17, Lgmn,
Thap3, Fap, Kif21b, Tbpl1, Haus1, Sft2d1, Trim14, Uri1, Engase, Bcl10, Rbp4, Dph5, Tmem59, Usp22, Shb, Coq3, Josd2, Grpel1, Eef2kmt, Septin6, Lilrb4a, Pla2g5, Rsph4a, Etl4, Spryd7,
Slc6a5, Kctd12, Pnpo, Ehbp1, Nufip2, Dok3, 4931429L15Rik, Btf3, Hopx, Emg1, Plekhm2, Smagp, Lgals8, Usp3, Ints12, Lzts3, Tamalin, Cbx8, Eif5a, Ap1s1, Ammecr1l, Nlrc4, Noct, Gdf5, Gm20441,
Hhex, Idh3a, Tgm5, Ppm1f, Mcmbp, Slc39a3, Nfatc2ip, Prkch, Lmtk3, Dock5, Rit2, Slamf8, Pwwp3a, Lzts1, Perp, Ccdc120, Exoc8, Dnajc4, Atg13, Tent4a, Ccnyl1, Plpp5, Atg2a, Cd302, Plek2,
Xylt1, Sik2, Arpc2, Camkk1, Sfxn3, Fhl2, Prrg2, Crtac1, Trpv1, Fam111a, Dusp6, Zfp58, Sec24a, Borcs5, Zfp992, Ddx18, Wdr5b, Kcnj6, Spout1, C2cd5, Osbpl2, Col8a1, Pde2a, Ramac, Dll1,
3110021N24Rik, Ipp, Fbxo6, Yipf6, Arfgef3, Mrpl18, Eif6, Hist1h2ap, Rwdd3, Lacc1, Ebag9, Gdi2, Zfp597, Aloxe3, 9930111J21Rik2, Apobr, Il25, Irf6, Rdh13, Rapgef4, Dvl3, Mrps22, Orai1, Alkbh5, Sympk,
Abhd15, Trim36, Ebi3, Spink10, Gm20449, Lyar, Taco1, Sanbr, Or2d2, H2bc12, Hdac11, Phgr1, Kcnk12, Ripply3, Znrf1, Ppp1r18, Itpk1, Phb2, Pctp, Mapkbp1, Adam8, Fbxl6, Slc20a2, Wdr89, Mix23,
Riox1, Dab2, Wdfy4, Oxr1, Atp1a2, Extl2, Cnot6, Insc, Gabbr1, Bud31, Cpe, Mrpl12, Snrpa, Cep250, Sema6b, Pnkp, Mia3, Pdcd11, Zcchc3, Ciao1, Gja1, Prickle2, Csta2, Tap2, Myh9,
Cbfa2t2, Bcl7b, Dot1l, Trap1, Usp38, Abracl, Nfkb1, Ddx19b, Urgcp, Sirpb1a, Mllt10, Scel, Bicdl1, Sparc, Atp1b2, Zc3h11a, Prkaa2, Cenpp, Slc35e1, Man2c1, Tmem115, Ccdc107, Zfp952, Tfip11, Tulp4,
Tnni2, Dcaf4, Glipr1, Or4c126, Ptpn23, Glrp1, Ngly1, Glo1, Lipt2, Slf1, Hoxb7, Tmed8, Ankrd13b, Slc61a1, Rtn4rl1, Mrto4, Itgb3, Tbc1d31, Gbp7, Tuba1a, Tssc4, Gbp2b, Cisd3, Gm28042, Map2k2,
Als2, Cdca7l, Dhcr7, Pcdh7, Cops3, Osgepl1, Mob1b, Rtn3, Asic5, Rhof, Oxnad1, Zcchc8, Tia1, Uchl3, Lrrc8e, Mpc1, Vapb, Bri3bp, Grn, Zswim3, Gng2, Smad7, Il1f9, Stxbp4, Spata4,
Cnih1, Lrrc14b, Rps3, Wdr4, Matn3, Rex1bd, Sh3pxd2b, Tmed10, Rnd2, Pomk, Traj48, Rdx, Cplx3, Sec23b, Prkci, Zfp354b, Ggct, 4921504E06Rik, Cab39, Fdxr, Ahnak, Reck, Dhdds, Ubtd1, Ctxn1,
Tet2, Bin2, Ppp2r5e, Des, Tspo, Mst1, Prdm2, Il6st, 4930518I15Rik, Tank, Naa15, Rspo2, Tmem63a, Efcab14, Rps15, Kif24, Metrn, Eif4a1, Dsn1, Ift52, Atf7ip2, Adgra2, Rccd1, Ube2d3, Cnppd1,
Acads, Dnajc8, Larp1, Capn2, Ube2s, Phlpp2, Ythdf3, Topors, Arid1b, Zfp36l1, Usp33, Larp1b, Ino80, Lrig2, Kdelr3, Hoxa11, Trbv12-2, Serpinb6a, H2ac18, Brap, 2810408A11Rik, Pithd1, Npy4r, Pik3r3, Zfand2a,
Calm3, Haghl, Sned1, Zfp688, Lats2, Taf1c, Fbxl4, Tmem50b, Alox5, Togaram1, Cyth4, Vps50, Elapor2, Olfml2b, Syce2, Ddx56, Csrnp3, Ldb2, B3galt5, Cdk2ap1, Pold2, Vgf, 2310057M21Rik, Tbx6, Rmp64,
Adcy8, Fam193b, Oit3, Rab26, Camta1, Dcst1, Arf2, Nme7, Copa, Mzt2, Edc3, Pcyt1a, Rab15, Limd1, Atp7a, Dcph1, Sptssa, Nkain1, Zic4, Myl2, Scyl2, Opn3, Dpagt1, Chmp1a, Cavin4,
Aqr, Ccne1, Bag1, Kcnd1, Efcab7, Prss27, Snrnp48, Klhl12, Vipr1, 9430069I07Rik, Cxcr5, Sema6a, Or9s23, Eif2ak4, Shpk, Arfip2, Vipr2, Senp3, Nup58, Nphp4, Il6, Taf11, Toporsl, Milr1, Rad23b,
Tas1r1, Susd4, Zfp385a, Fam227b, Mrpl21, H2-K1, Ssx2ip, Fam53b, Sema4a, Adcy3, Rps16, Pik3ca, Tmem135, Rab13, Otud5, Strap, Morf4l1, Podnl1, Dhx16, Cenpf, Snrnp70, Ciapin1, Gm10643, Napb, Art1,
Ap1g1, Pard6g, Hint3, Mettl25, Spr, Wls, Eef1akmt2, Tomm34, Padi4, Nsun3, Lrba, Atp8b4, Prcc, Efhc1, Thoc2l, Tmem125, Dazap1, Gm10190, Sh3glb1, Mlxipl, Catsper2, Hmgb2, Vps28, Rpl32, Zfp874a,
Zc3h3, Or7g29, Agrp, Man2a2, Parp11, Kbtbd6, Nr3c1, Rara, Gdpd5, Atp2a3, Plk3, Akr1c18, Rnls, E2f6, Cnrip1, Kdm4a, Atp8b5, Ccdc71l, Sh2d5, Ccl2, Tsen15, Uap1l1, Pdpn, Ankrd52, Sgsm1,
Cox5b-ps, Ccnl1, Fgfrl1, Sgms2, Ccdc177, Ehmt1, Ccdc88c, 4930516K23Rik, Ubxn4, Nrarp, Tdp2, Mipol1, Muc20, Zfp622, Wnt10b, Hdac9, Antxr1, Mgat4a, Tbc1d22b, Zfp747, AW551984, Klhl24, Tob1, Tram1, Tyms,
Popdc2, Phf12, Entpd2, Atat1, Gm10549, Luzp2, Abi1, Ift56, H2ac7, Sec13, Tcerg1l, Ccdc74a, Cavin1, L3mbtl3, Psmb7, Pgd, Inppl1, Acot11, Gimap5, Gtf3c1, Pik3ap1, Kiaa1522, Pdpk1, Zfp383, Prr29,
Etfrf1, Slc19a1, Acat3, Adora2a, Arfrp1, Hectd2, Ckap5, Irgm2, Slc7a11, Brix1, Zfp119b, Gng4, Kat5, Slc10a6, Lpp, Tmem161a, Ifitm6, Cdnf, Naa20, Postn, Mterf4, Map6, Zfp428, Snx7, Cgn,
Garem1, Mest, Myzap, Slc35a4, BC024978, Fbxl8, Wdr25, Pimreg, Scpppq1, Gmnc, S100a1, Tpd52, Chst14, Tapbp, Plscr3, Rbm45, Sbno2, Arel1, Gucy1b1, Frg2f1, Son, Eif2s1, Spa17, Itfg1, Akna
